blood vessel development
Homo sapiens, Gene Ontology annotations

The process whose specific outcome is the progression of a blood vessel over time, from its formation to the mature structure. The blood vessel is the vasculature carrying blood.

Identifier: GO:0001568
Parent terms: is a animal gross anatomical part developmental process; part of vasculature development
Child terms with annotated genes: blood vessel maturation (5); blood vessel morphogenesis (274); placenta blood vessel development (9); blood vessel endothelial cell differentiation (7); artery development (60); venous blood vessel development (13); coronary vasculature development (24); glomerulus vasculature development (20)
Aspect: biological process
Evidence codes: IBA biological aspect of ancestor; IEA electronic annotation; IMP mutant phenotype; ISS sequence or structural similarity; NAS non-traceable author statement; TAS traceable author statement

Genes annotated directly (11):
- AHR (aryl hydrocarbon receptor): involved in, NAS PMID:19538249
- COL1A1 (collagen type I alpha 1 chain): involved in, IMP PMID:17211858
- COL1A2 (collagen type I alpha 2 chain): involved in, IMP PMID:17211858
- FOXF1 (forkhead box F1): involved in, IMP PMID:19500772
- FOXS1 (forkhead box S1): involved in, ISS; IEA
- MIR21 (microRNA 21): acts upstream of, ISS (occurs in retina) PMID:28270521
- PAX6 (paired box 6): involved in, IMP PMID:7550230
- RAPGEF2 (Rap guanine nucleotide exchange factor 2): involved in, ISS; IEA
- STRA6 (signaling receptor and transporter of retinol STRA6): involved in, IMP PMID:17273977
- TCF7L2 (transcription factor 7 like 2): involved in, IMP PMID:15578569
- TGFBR2 (transforming growth factor beta receptor 2): involved in, TAS PMID:10092230

Genes annotated directly: involved in, ISS (5):
CEACAM1, EGFL7, MEF2C, TBX1, ATP7A

Genes annotated directly: involved in, IEA (4):
ANGPT1, PDGFRB, PECAM1, NPR2

Genes annotated directly: involved in, IBA (4):
APLNR, BMPER, BMPR2, PTEN

Further genes annotated to more specific terms (288):
LEPR PDGFB FOLR1 EDN1 RECK IGFBP7 E2F8 MYH9 TGFB2 DLL1 WT1 ID1 MCAM SLC2A10 TBX20 EPHB1 APOD ITGB1BP1 EPHB2 E2F7 FGFR2 EPHB3 ADM2 TIE1 ADIPOR2
CFC1 VEGFD ATP5IF1 JAG1 CTNND1 ADTRP TBX2 SEMA5A PROK2 THBS1 EFNB2 NRXN1 ESM1 NOTCH3 TGFB1 FLT4 LRP1 SPRED1 ADAM8 MYOCD HOXA1 SAT1 KDR ACVR2B JAM3
SYK ITGA5 GPC3 PKD1 ITGA2B GPLD1 NOG HOXA3 ACVRL1 S100A7 THY1 MED1 PTK2B SEMA3C PXDN SRPK2 CAV1 CRIPTO AMOTL2 SPTBN4 DLL4 AAMP LDLR TGFBR1 HPSE
PGF NRP2 CASP8 COL3A1 HECTD1 NRARP MEIS3P1 PDGFRA TGFBI SLIT2 RASA1 TMEM201 BCAM ITGB8 FBN1 OTULIN CYP1B1 BMPR1A ENPEP MIA3 TNNI3 NKX3-1 PIK3R3 HOXB3 LEP
PANK2 CRIPTO3 NUCLEOLIN AQP1 ANGPT2 SLC1A1 RORA HEY1 LYL1 BMP4 MMP2 GATA6 PACSIN2 ENG PROX1 SCN11A SHH PKNOX1 NKX2-5 FOXN1 MEIS1 ADGRA2 CXCL8 EPGN RNF213
APOLD1 RAMP2 MEIS3 RSPO3 NR4A1 ERAP1 PARVA CALCRL AGGF1 PRKX CCL2 EPAS1 GPR15 GAB1 HOXB13 EFEMP2 CCBE1 C1GALT1 WNT7B YWHAZ AIMP1 MESP1 EHD4 EGR3 RBPJ
CDH13 PLXND1 VASH1 ANGPT4 MEIS3P2 NOX1 TBX5 NGFR TMEM215 DDIT3 NOTCH4 FOXH1 YJEFN3 EGFL8 MIR143 LRP5 FLT1 VEGFB ANXA2 SIRT1 PDCL3 APLN GATA2 CD34 FGF2
ANGPTL3 EIF2AK3 NDNF MINAR2 EDN2 EGF SOX4 NOTCH2 ACTA2 ACKR3 TCF21 RTN4 FZD4 SRF GJA5 HMOX1 S1PR1 GREM1 ROBO2 LRP2 GLMN GDF2 SEMA3E MICALL1 HPGD
PTK2 TEK RAMP1 SMAD7 ADGRG1 VEGFA JMJD6 VEGFC SCG2 TMED2 PKD2 TGFBR3 NRP1 ITGB3 NPPC EPHA2 CDH5 NRCAM ITGB1 NAXE PTPRB ATP5F1B DAG1 HOXA7 IL18
LOXL1 AMOT NRXN3 RASIP1 MIR16-1 FGF10 ANG XBP1 ROBO4 ROBO1 HEY2 SLC12A6 MIR1-1 CUL7 PRCP CCM2 HAS2 STAB2 CHRD EGR1 SFRP2 PLXDC1 CD93 EDNRA COL4A1
AMOTL1 ITGAV COL18A1 OSR1 ACTG1 TBX4 MMRN2 NF1 LOXL2 SOX17 NOX5 MMP14 ADM CLEC14A NOTCH1 BLOC1S6 EGR2 PDE2A CFC1B MYLK SERPINE1 GNAI2 PAXIP1 SLC31A1 CCN3
LOX HES1 PDGFA MIR15B MIR145 APELA EPHB4 AKT1 SERPINF2 SOX18 TFAP2B ADAMTS9 HAND1
